GO term: metal ion transport
Species: Xenopus laevis
Database: Gene Ontology annotations
Description: The directed movement of metal ions, any metal ion with an electric charge, into, out of or within a cell, or between cells, by means of some agent such as a transporter or pore.
Identifier: GO:0030001
Parent terms: is a monoatomic cation transport
Child terms with annotated genes: transition metal ion transport (41); potassium ion transport (135); sodium ion transport (43); calcium ion transport (70); magnesium ion transport (16)
Aspect: biological process
Evidence codes: IEA electronic annotation

Genes annotated directly: acts upstream of or within, IEA (43):
slc39a3.L, slc39a13.L, slc39a7.L, slc41a3.S, kcnj1.L, kcnj10.L, slc39a1l.S, slc39a5.L, kcnj10.S, kcnj1.S, slc39a8.L, trpm7.S, slc39a6.S, slc39a14.S, slc39a4.S, slc41a2.L, slc41a2.S, slc39a10.S, slc39a12.S, ndfip2.S, ndfip2.L, slc39a7.S, slc39a9.S, slc39a11.L, lrp2.L,
slc11a2.L, slc39a9.L, slc39a13.S, slc11a1.L, ndfip1.S, slc39a8.S, trpm6.L, slc39a1l.L, kcnj15.L, slc39a1.L, slc41a3.L, slc39a2.L, slc39a3.S, kcnj15.S, slc41a1.S, ndfip1.L, slc39a10.L, slc39a14.L

Further genes annotated to more specific terms (277):
asic1.L, asic1.S, asic2.L, asic2.S, asic4.L, asic4.S, atp12a.L, atp12a.S, atp1a1.L, atp1a1.S, atp1a2.L, atp1a2.S, atp1a3.L, atp1a3.S, atp1b1.L, atp1b1.S, atp1b2.L, atp1b2.S, atp1b3.L, atp1b3.S, atp1b4.L, atp2a1.S, atp2a2.S, atp2a3.L, atp2a3.S,
atp2b1.S, atp2b2.L, atp2b2.S, atp2b3.S, atp2b4.S, atp2c1.L, atp2c1.S, atp2c2.L, atp2c2.S, atp4a.S, atp4b.L, atp4b.S, atp7a.L, cacna1b.S, cacna1c.S, cacna1i.L, cacna1s.S, cacnb1.L, cacnb1.S, cacnb2.L, cacnb2.S, cacnb3.L, cacnb3.S, cacnb4.L, cacnb4.S,
cacng1.L, cacng1.S, cacng4.L, cacng4.S, cacng5.L, cacng6.L, cacng7.L, cacng7.S, cacng8.L, cacng8.S, cat1.L, cnga2.L, cnga3.L, commd3.L, fkbp1a.L, fth1.2.L, fth1.L, fth1.S, fthi.S, grin1.L, grin1.S, grin2a.L, itpr1.L, itpr1.S, kcna1.L,
kcna1.S, kcna10.L, kcna10.S, kcna2.L, kcna2.S, kcna3.L, kcna3.S, kcna4.S, kcna5.L, kcna6.L, kcna6.S, kcna7.L, kcna7.S, kcnab1.L, kcnab1.S, kcnab2.L, kcnab2.S, kcnab3.L, kcnab3.S, kcnb1.S, kcnb2.S, kcnc1.S, kcnc2.S, kcnc3.L, kcnd1.S,
kcnd3.L, kcnd3.S, kcne2.L, kcnf1.L, kcnf1.S, kcng2.L, kcng2.S, kcng3.L, kcng3.S, kcng4.L, kcng4.S, kcnh3.L, kcnh4.L, kcnh5.L, kcnh5.S, kcnh6.S, kcnj11.L, kcnj11.S, kcnj12.L, kcnj12.S, kcnj13.S, kcnj14.L, kcnj14.S, kcnj16.L, kcnj16.S,
kcnj2.L, kcnj2.S, kcnj21.L, kcnj21.S, kcnj22.L, kcnj3.S, kcnj5.L, kcnj5.S, kcnj8.L, kcnj8.S, kcnj9.L, kcnk1.L, kcnk1.S, kcnk10.L, kcnk10.S, kcnk13.L, kcnk13.S, kcnk15.L, kcnk15.S, kcnk16.L, kcnk2.L, kcnk2.S, kcnk5.S, kcnk6.L, kcnk6.S,
kcnk7.L, kcnk9.L, kcnma1.L, kcnmb1.L, kcnmb1.S, kcnmb3.L, kcnmb3.S, kcnmb4.L, kcnmb4.S, kcnn1.S, kcnn2.L, kcnn2.S, kcnn3.L, kcnn3.S, kcnn4.L, kcnq1.L, kcnq1.S, kcnq2.L, kcnq4.S, kcns1.L, kcns3.S, kcnv1.L, kcnv2.L, letm1.L, letm1.S,
lrrc38.L, lrrc52.L, lrrc52.S, lrtm2.S, magt1.L, magt1.S, MGC108429.L, MGC76132.L, micu1.S, micu2.L, micu2.S, micu3.L, mmgt1.L, mmgt1.S, nalcn.S, nipa1.L, nipa2.S, nipal1.L, nipal2.L, nipal2.S, nipal3.L, nipal3.S, nipal4.L, nipal4.S, orai1.S,
ryr1.L, ryr3.L, scara5.S, scn1a.S, scn1b.L, scn1b.S, scn3b.L, scn3b.S, scn5a.L, scn5a.S, scnn1a.L, scnn1a.S, scnn1b.L, scnn1b.S, scnn1d.L, scnn1g.L, scnn1g.S, slc17a7.S, slc24a2.L, slc25a37.L, slc25a37.S, slc30a10.L, slc30a10.S, slc30a2.L, slc30a2.S,
slc30a5.L, slc30a5.S, slc30a6.L, slc30a6.S, slc30a7.L, slc30a7.S, slc30a8.L, slc30a9.L, slc30a9.S, slc31a1.L, slc31a1.S, slc31a2.S, slc40a1.L, slc40a1.S, slc48a1.L, slc48a1.S, slc8a1.L, slc8a1.S, slc8a2.L, slc8a2.S, slc8a3.L, slc8a3.S, slc9a1.L, slc9a1.S, slc9a4.L,
slc9a4.S, slc9a5.L, slc9a6.L, slc9a7.L, slc9a7.S, slc9a8.S, slc9a9.L, slc9d1.L, smdt1.L, smdt1.S, tfrc.L, tfrc.S, tmem165.L, tmem165.S, tmem38a.L, tmem38a.S, tmem38b.L, tmem38b.S, trpc1.L, trpc1.S, trpc4.L, trpc5.L, trpc5.S, trpv5.L, trpv6.L,
tusc3.L, XB5813854.L
